Organism: Homo sapiens
Source: Enrichr library HuBMAP ASCTplusB augmented 2022
Set type: marker genes of a cell type
Resource: https://hubmapconsortium.github.io/ccf-asct-reporter/

Genes (107):
- ABTB3 (ankyrin repeat and BTB domain containing 3)
- AIF1 (allograft inflammatory factor 1)
- ATP6AP1L (ATPase H+ transporting accessory protein 1 like (pseudogene))
- B4GALT6 (beta-1,4-galactosyltransferase 6)
- BCL11B (BCL11 transcription factor B)
- BDH2 (3-hydroxybutyrate dehydrogenase 2)
- CAMK4 (calcium/calmodulin dependent protein kinase IV)
- CCR9 (C-C motif chemokine receptor 9)
- CD247 (CD247 molecule)
- CD34 (CD34 molecule)
- CD3D (CD3 delta subunit of T-cell receptor complex)
- CD3E (CD3 epsilon subunit of T-cell receptor complex)
- CD3G (CD3 gamma subunit of T-cell receptor complex)
- CD44 (CD44 molecule (IN blood group))
- CD6 (CD6 molecule)
- CD7 (CD7 molecule)
- CD96 (CD96 molecule)
- EFCC1 (EF-hand and coiled-coil domain containing 1)
- FYB1 (FYN binding protein 1)
- GATA3 (GATA binding protein 3)
- GFI1 (growth factor independent 1 transcriptional repressor)
- GIMAP6 (GTPase, IMAP family member 6)
- GRAMD1B (GRAM domain containing 1B)
- GXYLT2 (glucoside xylosyltransferase 2)
- HEMGN (hemogen)
- HENMT1 (HEN methyltransferase 1)
- HRH2 (histamine receptor H2)
- ICOS (inducible T cell costimulator)
- IKZF2 (IKAROS family zinc finger 2)
- IL36A (interleukin 36 alpha)
- IPCEF1 (interaction protein for cytohesin exchange factors 1)
- ITK (IL2 inducible T cell kinase)
- ITM2A (integral membrane protein 2A)
- JAM3 (junctional adhesion molecule 3)
- KCNK5 (potassium two pore domain channel subfamily K member 5)
- KRT17P1 (keratin 17 pseudogene 1)
- LCK (LCK proto-oncogene, Src family tyrosine kinase)
- LCP2 (lymphocyte cytosolic protein 2)
- LEF1 (lymphoid enhancer binding factor 1)
- MAL (mal, T cell differentiation protein (MAL blood group))
- MME (membrane metalloendopeptidase)
- MYB (MYB proto-oncogene, transcription factor)
- NREP (neuronal regeneration related protein)
- PAFAH2 (platelet activating factor acetylhydrolase 2)
- PLCH1 (phospholipase C eta 1)
- PRKCH (protein kinase C eta)
- PRKCQ (protein kinase C theta)
- PTCRA (pre T cell antigen receptor alpha)
- SATB1 (SATB homeobox 1)
- SBK1 (SH3 domain binding kinase 1)
- SCML2 (Scm polycomb group protein like 2)
- SH2D1A (SH2 domain containing 1A)
- SMIM24 (small integral membrane protein 24)
- SPI1 (Spi-1 proto-oncogene)
- SPIN4 (spindlin family member 4)
- SPNS3 (SPNS lysolipid transporter 3, sphingosine-1-phosphate (putative))
- TCF7 (transcription factor 7)
- TESPA1 (thymocyte expressed, positive selection associated 1)
- THEMIS (thymocyte selection associated)
- TMSB15B (thymosin beta 15B)
- TOX (thymocyte selection associated high mobility group box)
- TRAT1 (T cell receptor associated transmembrane adaptor 1)
- TRAV18 (T cell receptor alpha variable 18)
- TRAV22 (T cell receptor alpha variable 22)
- TRBC1 (T cell receptor beta constant 1)
- TRBV10-3 (T cell receptor beta variable 10-3)
- TRBV12-3 (T cell receptor beta variable 12-3)
- TRBV12-4 (T cell receptor beta variable 12-4)
- TRBV12-5 (T cell receptor beta variable 12-5)
- TRBV13 (T cell receptor beta variable 13)
- TRBV14 (T cell receptor beta variable 14)
- TRBV18 (T cell receptor beta variable 18)
- TRBV19 (T cell receptor beta variable 19)
- TRBV2 (T cell receptor beta variable 2)
- TRBV20-1 (T cell receptor beta variable 20-1)
- TRBV21-1 (T cell receptor beta variable 21-1 (pseudogene))
- TRBV23-1 (T cell receptor beta variable 23-1 (non-functional))
- TRBV27 (T cell receptor beta variable 27)
- TRBV28 (T cell receptor beta variable 28)
- TRBV3-1 (T cell receptor beta variable 3-1)
- TRBV4-2 (T cell receptor beta variable 4-2)
- TRBV5-1 (T cell receptor beta variable 5-1)
- TRBV5-4 (T cell receptor beta variable 5-4)
- TRBV5-5 (T cell receptor beta variable 5-5)
- TRBV5-6 (T cell receptor beta variable 5-6)
- TRBV5-8 (T cell receptor beta variable 5-8)
- TRBV6-1 (T cell receptor beta variable 6-1)
- TRBV6-2 (T cell receptor beta variable 6-2)
- TRBV6-4 (T cell receptor beta variable 6-4)
- TRBV6-5 (T cell receptor beta variable 6-5)
- TRBV6-6 (T cell receptor beta variable 6-6)
- TRBV6-7 (T cell receptor beta variable 6-7 (non-functional))
- TRBV7-2 (T cell receptor beta variable 7-2)
- TRBV7-3 (T cell receptor beta variable 7-3)
- TRBV7-4 (T cell receptor beta variable 7-4)
- TRBV7-6 (T cell receptor beta variable 7-6)
- TRBV7-7 (T cell receptor beta variable 7-7)
- TRBV7-9 (T cell receptor beta variable 7-9)
- TRBV9 (T cell receptor beta variable 9)
- TRDV1 (T cell receptor delta variable 1)
- TRIM9 (tripartite motif containing 9)
- TTC23 (tetratricopeptide repeat domain 23)
- UBASH3A (ubiquitin associated and SH3 domain containing A)
- ZAP70 (zeta chain of T cell receptor associated protein kinase 70)
- ZNF385C (zinc finger protein 385C)
- ZNF711 (ZFX family zinc finger ZNF711)
- ZNRF1 (zinc and ring finger 1)

Gene list: Double Negative Thymocyte 2 - Thoracic Thymus
